Organism: Sus scrofa
Source: Gene Ontology annotations
Aspect: cellular component
Evidence codes: IBA biological aspect of ancestor; IEA electronic annotation

Genes annotated directly (6):
- ANKFY1 (ankyrin repeat and FYVE domain containing 1): colocalizes with, IBA; IEA
- DCTN1 (dynactin subunit 1): colocalizes with, IEA
- SNX8 (sorting nexin 8): colocalizes with, IEA
- TBC1D5 (TBC1 domain family member 5): part of, IBA; IEA
- TRIM27 (tripartite motif containing 27): colocalizes with, IEA
- VPS35: part of, IBA; IEA

Genes annotated directly: part of, IEA (5):
SNX6 VPS29 VPS26B SNX1 SNX2

Further genes annotated to more specific terms (1):
VPS26A

GO term: retromer complex
A conserved hetero-pentameric membrane-associated complex involved in retrograde transport from endosomes to the Golgi apparatus. The budding yeast retromer comprises Vps35p, Vps29p, Vps26p, Vps5p, and Vps17p. The mammalian complex shows slight variation in composition compared to yeast, and comprises SNX1 or SNX2, SNX5 or SNX6, VPS26A or VPS26B, VPS29, and VPS35.
Identifier: GO:0030904
Parent terms: is a membrane protein complex; part of endomembrane system
Child terms with annotated genes: retromer, tubulation complex (3); retromer, cargo-selective complex (4)
